# error-free postreplication DNA repair

Organism: Aspergillus nidulans FGSC A4
Source: Gene Ontology annotations
Aspect: biological process
Evidence codes: ISS sequence or structural similarity

The conversion of DNA-damage induced single-stranded gaps into large molecular weight DNA via processes such as template switching, which does not remove the replication-blocking lesions but does not increase the endogenous mutation rate.

Genes annotated directly (1):
- rad5: involved in, ISS

Identifier: GO:0042275
Synonyms: error-free PRR
Parent terms: is a DNA damage tolerance
